Organism: Homo sapiens
Source: DisGeNET, curated associations
Class: Neoplastic Process

Associated genes (4):
- SDHD (succinate dehydrogenase complex subunit D): score 0.30; GENOMICS_ENGLAND; 0 papers
- TP53 (tumor protein p53): score 0.30; GENOMICS_ENGLAND; 0 papers
- VHL (von Hippel-Lindau tumor suppressor): score 0.30; GENOMICS_ENGLAND; 0 papers
- TMEM127 (transmembrane protein 127): score 0.30; GENOMICS_ENGLAND; 0 papers

Disease: Carcinoid tumor of intestine
UMLS: C0349535
